# detection of peptidoglycan

Organism: Arabidopsis thaliana
Source: Gene Ontology annotations
Aspect: biological process
Evidence codes: IMP mutant phenotype

The series of events in which a peptidoglycan stimulus is received by a cell and converted into a molecular signal. Peptidoglycan is a bacterial cell wall macromolecule.

Genes annotated directly (1):
- CERK1 (chitin elicitor receptor kinase 1): acts upstream of or within, IMP PMID:22106285

Identifier: GO:0032499
Parent terms: is a detection of molecule of bacterial origin; is a response to peptidoglycan
